GO term: branched-chain-amino-acid:2-oxoglutarate transaminase activity
Species: Xenopus tropicalis
Database: Gene Ontology annotations
Description: Catalysis of the reaction: a branched-chain amino acid (L-leucine, L-isoleucine and L-valine) + 2-oxoglutarate = L-glutamate + a 2-oxocarboxylate derived from the branched-chain amino acid.
Identifier: GO:0004084
Synonyms: branched-chain amino acid aminotransferase activity; branched-chain-amino-acid transaminase activity
Parent terms: is a amino acid transaminase activity
Child terms with annotated genes: L-leucine:2-oxoglutarate transaminase activity (2); L-valine:2-oxoglutarate transaminase activity (2); L-isoleucine:2-oxoglutarate transaminase activity (2)
Aspect: molecular function
Evidence codes: IEA electronic annotation

Genes annotated directly (2):
- bcat1 (branched chain amino-acid transaminase 1, cytosolic): enables, IEA
- bcat2 (branched chain amino-acid transaminase 2, mitochondrial): enables, IEA
